# hsa-miR-548i

Organism: Homo sapiens
Source: Harmonizome dataset TargetScan Predicted Nonconserved microRNA Targets
Set type: microRNA
Association: target gene-microRNA associations predicted using nonconserved miRNA seed sequences
Measurement: association by computational motif search

Genes (718):
CPSF2, SPDYE3, HNRNPA3, CYBRD1, METTL6, ZNF680, ADAM30, PARD3, NOS2, CCDC47, SYT11, ADAMTSL5, AGTR1, SMAD5, CD5L, STEAP4, XAGE2, GSTCD, CDK6, STIM2, COQ6, CDCA3, CDCA4, CFAP44, CMPK2,
C3orf80, PIWIL3, ALG11, AP4E1, REG3G, DEFA6, NDUFA7, SLU7, ZNG1C, MFN1, ZNG1E, ZNG1F, ADH5, NUP50, NR2C1, CD163, GULP1, RNF149, EDIL3, C5orf24, INSIG2, ZNG1A, UEVLD, TRAM1L1, PARP4,
ZNG1B, ZNF506, NUP54, TMEM65, MED29, BTLA, JAK2, RO60, EFHC2, MARCHF6, AK3, ZNF792, FAM221A, AFDN, RBBP8, SPDYE6, SPDYE1, ATM, B3GALT5, ZMYND11, ZNF326, NRK, LSM14A, ADIPOQ, MGARP,
ASB3, SF3A1, SMC6, IKBIP, ZNF649, RALA, LRRC7, SNX16, CHST7, CCNY, CABCOCO1, ACADL, MAVS, RFC3, FYB2, OPN1SW, KL, PHYHIPL, C1QTNF9, BBS10, TRUB1, ADAMDEC1, MPHOSPH8, C5orf22, MEIOC,
KNSTRN, ZNF239, MIPOL1, SOX7, F5, PAQR9, KREMEN1, MYOZ2, KDM7A, ZDHHC2, CLDN16, PRKACB, BRIX1, AKIRIN1, AQP3, STEEP1, KRT222, RBM24, UTP3, BOD1L1, FBXO33, ZNF184, SHISAL2B, ECPAS, LVRN,
CCSER1, CCDC179, LIG3, SORCS1, KIF20B, IGF2BP3, ERLIN2, THAP1, PRLR, PHOSPHO2-KLHL23, CREB1, KLHL23, PRKG1, CENPQ, INSIG1, TMEM242, PHF8, ZNF124, HERPUD1, SANBR, RAD54B, ING1, SRP9, RAPGEF4, DRAM2,
TNFSF10, PRKRA, GABPB1, MTA1, AKAP11, CACNB4, DHRS7, TFDP3, ADAMTSL3, CPD, MDFIC, DNAJB4, LACTB, FGF12, SPACA1, PDCD5, RIOX2, RAB39A, HPGD, CAMLG, RAB27B, XPNPEP1, VSIG1, PCMT1, UGT2B7,
NVL, DONSON, ACSL4, MBIP, DCK, PYROXD1, FGG, PIWIL1, GTF3C3, PDAP1, PABPC5, CLDN8, LIPA, CHSY3, KIAA1586, PRPF39, DPYS, UBQLN2, ZNF468, EVI2A, MZT1, PRKAG2, PCNP, HLA-G, MSANTD4,
FCRL2, SASS6, CDC14A, WNK3, DNAH8, ORC5, TDP2, ACAT2, BTBD18, SESTD1, ZNF273, CSTB, OTUD5, USP48, AP1AR, CWC22, GRIK2, FAM114A2, ABCA8, GPSM2, NKAIN3, MMUT, POLR1D, FMO5, CNTN5,
CYP20A1, ZNF322P1, GUCY1A1, DDX46, XCL2, TMEM64, KRT24, SAV1, TAT, PCDH9, ZRANB2, DNAJC10, DIPK1A, GFPT1, ATRX, SLC22A10, CKAP4, SEC22C, NCOR1, NHLRC3, SUPT3H, SCML1, CYP3A7, PCDHB9, LURAP1L,
TIAM2, CA8, CHST9, TOMM20L, RNF128, UNC45B, SLC30A7, TRAM1, NUGGC, CCDC137, CLDN12, DCAF13, IQCJ, SOX30, BTBD7, XCL1, SPINK5, MS4A12, ANKRD26, PAK1IP1, SCN7A, TTPA, CXCL11, RGPD5, PCDHB10,
TM6SF1, MIS18BP1, MTHFD1, SH3D19, C21orf91, ZRANB3, IFNL1, SCAMP1, ZNF501, C3orf38, SCCPDH, ZNF28, PPEF2, G3BP1, PTGR2, PYHIN1, DCTN6, MAIP1, HLTF, CFAP210, LYPD3, MARCKS, DUT, ZFP91, C4orf33,
CFDP1, ZNF80, HOXD13, SYNM, TMX1, COMMD2, MARCHF7, ANKRD20A4P, RNF138, TVP23C, CCL26, ANKRD20A2P, SPATA6L, PARP12, RIMOC1, ANKRD20A1, PEX3, ADSS2, SCARF1, ABCB11, EXPH5, FBXL3, DISC1, HSF2BP, PPIL6,
B3GALNT1, RGPD6, CDO1, CHN1, C9orf72, CHIC2, PARD6G, PGAM1, TNIP2, ABI3BP, FOXJ3, ZNF572, OMA1, STK24, STOML3, AHCTF1, BPTF, AKAP8, CDV3, THAP6, PGAM4, HNF4G, ZBTB8A, CD9, N4BP2,
HNRNPM, ENPP4, RNF146, DPH6, RPS23, PRDX6, CYP7B1, PECR, CSGALNACT2, KRT28, FAM161A, GPR160, TNFRSF21, PLEKHH2, RGPD8, CLDND1, KRT15, FMNL2, PLAG1, ME2, FAM50B, GREB1, MAPKAPK5, PRPF4, ZC3H11A,
KCNC2, TMEM69, MAP3K20, CEP83, HIBADH, GOLGA5, GOLGA7, EMP1, SPDYE5, ZBTB11, YLPM1, LNX1, PTPRG, PDLIM5, TPRG1, FSIP1, ZNF624, ZNF492, ISM1, MTCP1, RFPL2, ATP11A, RAD51AP1, SACS, TRIM15,
TWSG1, HEMGN, KIF15, OXNAD1, ALDH3A2, GRM5, SERPINB2, TNFAIP8, INPP5A, ODAPH, FDXACB1, PAFAH1B2, POLI, TUSC1, SGTB, PARPBP, ZNF736, CD109, NMNAT1, ETNK1, PDE8B, DIRC1, ABCA12, PROK2, MSH2,
UTRN, CLVS1, FAM135A, TSNAX, MYLK4, RFX7, DNAH12, RAB3GAP2, DHRS1, STX17, BMERB1, HSPB8, ZKSCAN7, ERBB2, TRPC5, MIER1, C10orf90, LRRC58, BZW1, IRF8, PCDH10, SEMA3E, GSDMA, PLEKHA1, FZD6,
FERMT3, TPM1, EPS8, PPIC, LCOR, ZNF23, SPOCK1, MED28, TPMT, SLC35E2A, LRRIQ4, NENF, ERCC6L2, ZBTB20, HECTD2, MEX3D, NUFIP1, CAMK4, ACBD3, ANGPTL7, MTFR1, PIGA, LRRC34, LRRC75A, SHISA3,
PTPRR, ITGAM, DIAPH3, DPY19L4, ADAMTS2, TRIM36, ERCC6L, ZCRB1, ASF1A, CIP2A, LANCL1, YPEL2, ME1, MAB21L3, ARHGEF38, VPS41, ARRDC4, TMEM258, NPNT, COL11A1, RBMX, ERG, RFPL3, FMR1NB, FAM174A,
MTX2, FGFR1OP2, AIDA, CANT1, ECHDC1, SMARCE1, RPS6KA5, HIPK1, STAP1, ZMYM1, APOBEC3G, FDFT1, ADAM18, APLF, KLRD1, RNF111, HDAC9, PSMC2, FNDC7, C18orf63, DPP8, DSC1, ZNF280B, FAM111A, NRCAM,
C6orf118, MRPL35, SLC7A1, DPY19L2, MTMR8, CSTF2T, PRIMPOL, TMPRSS11F, GSPT2, HLA-A, CBFB, CCNB1, NUMB, CRIPT, OTUD6B, GORASP2, SEC24B, STBD1, UFM1, PRKAA2, WBP4, MSTN, EPCIP, CLCC1, TCEAL4,
RAMAC, NIP7, RAB40B, FSTL5, ZNRF2, EFEMP1, ZBED11, GPR171, SKIDA1, AHSA2P, ZNF627, CLEC2D, EXOSC7, JUND, SERINC5, MACIR, SEC22B, PBK, RTN1, RUFY2, EFCAB13, NUDT10, RHPN2, TNS3, DUSP19,
CDY1B, OLIG1, CCDC93, PSMG2, SELENOT, GTF2H5, GTF2H3, SIGLEC10, ZNHIT3, MRPL1, SMIM3, SBF2, FAM20A, NET1, SDC2, FRMD6, ZNF90, METTL15, BRWD1, SNCA, RIDA, PHF20L1, SNX14, SNX15, PLAGL2,
STAT1, UGT8, CDY1, XG, RUBCN, VLDLR, MROH9, OCLN, HPSE, JHY, EFCAB5, ALG10, STEAP2, RFTN2, TSPYL6, GJB7, TP53TG3, STK35, ZC3HAV1L, ELK3, NRG4, QRSL1, SKIL, FERRY3, DCAF8L1,
FOXN2, BEX4, PCMTD2, APOL4, RAD1, SMPX, PGRMC2, DAW1, SLFN5, MCOLN2, CYP4Z1, CCDC186, OGN, PHC3, PHRF1, ZDHHC13, CUL5, LRRC42, ITK, EIF2AK2, RALGPS1, SELENOP, EXTL2, CIMAP1A, ATPSCKMT,
VWA8, TP53TG3B, ELF1, LINC02909, ADAMTS9, UBE2W, MFSD6L, TCP11L1, PTPN22, CARD18, CUL4A, PPP3R2, WDR82, SERPINE2, SVIP, UGT1A9, PAPSS2, SDHB, UGT1A8, SNX9, SLC9B1, CACNG3, HEY1, ZNF765, SLAIN1,
UGT1A4, UGT1A5, DIP2B, UGT1A1, CAPN2, UGT1A7, UGT1A6, UGT1A3, GRM7, KLRC3, CCDC82, TRIM9, EPB41L5, FSD1L, PREPL, TTBK2, TMEM200A, ZNF345, SDCBP, SMURF2, HDIP1, CCDC144NL, SPECC1, SAMD9, RNASEH2B,
TP53INP1, PRDM5, FLRT3, ERICH3, TRIM37, UGT1A10, ATP2C1, CSNK1G1, GPR65, CASP7, STRIP2, IFT70A, IQCE, WDR37, SIKE1, CCN3, PPAT, EPHA3

Link: http://www.targetscan.org/cgi-bin/targetscan/vert_70/targetscan.cgi?mirg=hsa-miR-548i
